Organism: Homo sapiens
Source: Harmonizome dataset COSMIC Cell Line Gene CNV Profiles
Set type: cell line
Association: gene-cell line associations by copy number variation of gene across cell lines
Measurement: copy number variation by microarray

High copy number (2):
- FRMD4B (FERM domain containing 4B)
- MITF (melanocyte inducing transcription factor)

Set: MEL-HO
Human melanoma; established from the primary tumor of a woman with melanoma in 1976; cells express mRNA of the oncogene c-myc. (BRENDA Tissue and Enzyme Source Ontology, BTO_0001587)
